GeneRIF Biological Term Annotations
Organism: Homo sapiens
Source: Harmonizome
Statements describing functions of genes distilled from biomedical publications

## sclerosisals
Genes: IL13, ITPR2, SOD1, VEGFA

## of1
Genes: XRCC5, XRCC6

## dopa
Genes: DDC, GCH1, GPR143, TH, TYR

## signaling1
Genes: IFNG, LIF, SOCS1, ZAP70

## proteincoactivator
Genes: RBM14, SS18

## tip110tatmediated
Genes: SART3, YBX1

## injuryrelated
Genes: ADRB2, APP, LEPR, SERPINE1, SERPINE2, TRPV4

## tumorigen
Genes: ATM, BRCA1

## ivigsensitive
Genes: CD4, FOXP3, IL2RA

## bindingpartners
Genes: ARHGAP30, RHOU

## membranedelimited
Genes: ARF6, CHRM2, CHRM3, CAVIN1, TRIM72

## cancercrctissues
Genes: BCL2, MYC, TP53

## factoristimulated
Genes: IGF1, IRS1, SIRPA

## obesitylinked
Genes: CNR1, CNR2, FTO, INPPL1, INS, LEP

## metabolismhomoeostasis
Genes: DGKQ, NR1H4

## domaininduced
Genes: EP300, SDC2, SDC4, SOCS1, STAT1

## factorcontaining
Genes: EFEMP1, TIMP3

## deathtransplant
Genes: ADRA2C, ADRB1

## gpr10
Genes: MTOR, PRLHR, REST

## pigmentationindependent
Genes: IRF4, MC1R

## domain2
Genes: CFTR, CXCL8, EPAS1, NOD2

## membraneinitiated
Genes: AKT1, ESR1, SNCG

## pmlmediated
Genes: MYC, PML

## tipifarnib
Genes: BCL2L11, MVK, NF1

## factor2a
Genes: ACO1, EPAS1

## arrhythmiaassociated
Genes: KCNH2, KCNQ1

## protein40
Genes: DNAJB6, NFATC3

## malignantrather
Genes: FLT1, MMP9

## pmlraralphaexpressing
Genes: HDAC3, NCOR1

## assemblystability
Genes: NDUFAF1, RYR1

